# telomeric loop disassembly

Organism: Bos taurus
Source: Gene Ontology annotations
Aspect: biological process
Evidence codes: IBA biological aspect of ancestor; IEA electronic annotation

The telomere maintenance process in which telomeric loops are disassembled to permit efficient telomere replication.

Genes annotated directly (1):
- RTEL1 (regulator of telomere elongation helicase 1): involved in, IBA; IEA

Further genes annotated to more specific terms (6):
BLM, POT1, RECQL4, SLX4, TERF2, WRN

Identifier: GO:0090657
Synonyms: T loop disassembly; t-loop disassembly
Parent terms: is a telomere maintenance
Child terms with annotated genes: telomeric D-loop disassembly (6)
